Transcription factor: CREB1 (cAMP responsive element binding protein 1)
Species: Homo sapiens
Database: ChEA3 tissue library, other lower GI
Content: genes co-expressed with the factor in samples of this tissue

Co-expressed genes (300):
ZNF322, WDR89, RBM12B, CCSAP, TTBK2, DPY19L4, TMF1, HYCC2, ZNF28, ROCK1, CSNK1A1, GPATCH2L, PGGT1B, TAOK1, UHRF2, MOB1A, EPB41L5, HNRNPU, MFAP3, IFT70A, ZNF256, ZNF736, RASGRP1, PTEN, ZDHHC20,
STXBP4, PUS7L, RAB11FIP2, NAB1, PFN1P2, ALG10B, ZNF780B, API5, PEX1, FAM149B1, OBI1, MOSMO, UBE3A, DNAJB14, ARHGAP42, RNF2, ZBTB44, ZNF140, ZNF845, ANKRD18EP, EIF2AK3, WRN, PAXBP1, ERCC8, RPRD1A,
SMURF2, GRPEL2, ZNF17, STX6, DENND6A, RMDN2, KLRA1P, ATF2, ZNF12, C21orf91, GOLM2, G2E3, GABPA, ANKRD6, ZNF441, MIER3, RPS6KB1, INO80D, RP11-1023L17.1, B4GALT6, HDX, FBXW11, RIC1, LL22NC03-80A10.6, RP5-1021I20.4,
USP31, MAP3K1, BCLAF3, ZNF254, SNX16, KANSL1L, ORC3, ARK2N, TAF1A, SMAD5, CTDSPL2, AASDHPPT, ALG10, ZNF137P, TSC22D2, PLA2R1, BEND3, RAB40A, RMP64, STXBP5, HLTF, ZNF699, SMARCA5, ZNF75D, PTAR1,
ZNF564, CHML, HAUS6, ZNF721, ANKRD20A19P, RBM26, ZNF614, ZNF417, CH17-64J14.4, IFT70B, ANKEF1, CBR4, POT1, ALG1L2, DONSON, MTAP, ZNF761, MIB1, ZFP90, C2orf69, ZBED5, PPP6R3, UBA6, BMS1P22, CASD1,
MAP4K5, SPIN4, ZNF354C, ZBTB41, LDHAL6FP, ZNF107, PARP8, ADO, ZNF518A, ARIH1, ZBTB1, ARHGAP11B, RC3H1, MORC3, CTD-2331H12.8, PIAS2, RLF, UBE2Q2, SHLD2, TMEM167A, TAB3, LTN1, OSGEPL1, SPTLC1, ATP10D,
ZNF780A, TLCD4-RWDD3, ZNF883, ZNF484, ZNF41, ZNF23, ADCY10P1, ZNF816, XX-CR54.1, ZNF260, MCM9, TMEM106B, ZNF141, LNPEP, NFAT5, ZNF286A, ZNF549, RNF14, C3orf38, SMARCAD1, NPM1P37, AEBP2, AGPS, BRWD3, EIF2S3,
ZBTB11, BRAF, LCOR, ZNF808, STRN, NHLRC2, PGM3, LEMD3, FAM220A, SEC22B, AGGF1, ZNF493, KLHL42, WDR36, CUL5, ZNF510, SNX13, PHF20L1, RICTOR, FBXO30, SMAD4, ZNF718, ZNF229, RAB18, AKAP11,
ZNF33A, DCUN1D1, ITFG1, MED13, MARCHF7, CEP85L, ZNF678, RASA1, ZNF404, ZNF525, TOP2B, LHX4, MAP3K2, ZNF638, ZNF420, RBAK, NPAP1, PDE6C, ATOSA, SP3, G3BP1, RP11-266K4.1, HECTD2, LCORL, RGPD6,
MBTD1, XPO4, SNX18P3, LATS1, PHC3, RCAN3, PIP4P2, SMG1P2, ZNF649, LRIG2, HERC5, RNF217, ZNF112, MATR3, ERI1, OR2C3, GPR63, RAP2C, PCNX4, TRIM33, TAF1, ZNF805, OPA1, ZNF180, ZNF627,
ATP5F1AP10, TASOR, DIS3, RBM27, CLOCK, RP11-815J4.6, VDAC1P8, MKLN1, ZNF702P, AP5M1, VPS54, ZBTB33, METTL15, PPIP5K2, ATP6V1C1, EPC2, SLC25A24, ZDHHC17, ACVR2A, GNRHR, NIN, NUP133, CDC27, NUFIP2, NANP,
ZNF644, CAPS2, USP6NL, TMED7, CPSF6, ZMYM4, SYT16, NEDD1, OSBPL8, ZFP62, WDR7, FBXO25, SNX14, NSD3, PLGLB1, ACAP2, RNF138, PLEKHA2, CHD1, MLLT10, LRRC8C, ZSCAN20, CHM, SEPTIN2, ZNF181
